# autosomal recessive osteopetrosis 4

Organism: Xenopus tropicalis
Source: Alliance of Genome Resources disease annotations
Evidence codes: IEA electronic annotation

An osteopetrosis characterized by autosomal recessive inheritance that has material basis in homozygous or compound heterozygous mutation in the CLCN7 gene on chromosome 16p13.

Associated genes (1):
- clcn7 (chloride channel, voltage-sensitive 7): implicated via orthology, IEA based on CLCN7 (Hsa), Clcn7 (Mmu)

Identifier: DOID:0110944
Synonyms: infantile malignant osteopetrosis 2; OPTB4
Parent terms: is a autosomal recessive disease; is a osteopetrosis
